pyruvate decarboxylation to acetyl-CoA
Homo sapiens, Gene Ontology annotations

The chemical reactions and pathways resulting in the formation of acetyl-CoA from pyruvate.  In most organisms, this pathway links glycolysis to the TCA cycle, by a series of three reactions carried out by a multisubunit complex called the 'pyruvate dehydrogenase complex', even though pyruvate dehydrogenase activity describes only one of those reactions. The combination of the three reactions can be summarized as: pyruvate + coenzyme A + NAD+ -> acetyl-CoA + CO2 + NADH.

Identifier: GO:0006086
Synonyms: acetyl-CoA anabolism from pyruvate; acetyl-CoA biosynthetic process from pyruvate; acetyl-CoA formation from pyruvate; acetyl-CoA synthesis from pyruvate; oxidative decarboxylation of pyruvate; pyruvate dehydrogenase pathway
Parent terms: is a acetyl-CoA biosynthetic process; is a pyruvate metabolic process; part of aerobic respiration
Aspect: biological process
Evidence codes: IBA biological aspect of ancestor; IC inferred by curator; IDA direct assay; IEA electronic annotation; TAS traceable author statement

Genes annotated directly (6):
- DLAT (dihydrolipoamide S-acetyltransferase): acts upstream of or within, IC PMID:9242632 | involved in, IDA PMID:20160912; IDA PMID:24534072; TAS; IEA; 1 more
- PDHA2 (pyruvate dehydrogenase E1 subunit alpha 2): acts upstream of or within, IC PMID:16436377 | involved in, IDA PMID:16436377; IEA; IBA
- DLD (dihydrolipoamide dehydrogenase): acts upstream of or within, IC PMID:9242632 | involved in, IDA PMID:16442803; IDA PMID:24534072; IEA
- PDHX (pyruvate dehydrogenase complex component X): acts upstream of or within, IC PMID:9242632 | involved in, IDA PMID:24534072; IEA
- PDHA1 (pyruvate dehydrogenase E1 subunit alpha 1): involved in, IDA PMID:19081061; IDA PMID:24534072; IEA; IBA
- PDHB (pyruvate dehydrogenase E1 subunit beta): acts upstream of or within, IC PMID:18164639 | involved in, IDA PMID:19081061; IDA PMID:24534072; IEA; IBA

Complexes and other annotated entities (2):
- Mitochondrial pyruvate dehydrogenase complex, somatic variant: involved in, IDA PMID:24534072
- Pyruvate dehydrogenase E1 heterotetramer: involved in, IDA PMID:19081061
